Organism: Sus scrofa
Source: Gene Ontology annotations
Aspect: molecular function
Evidence codes: IEA electronic annotation

Genes annotated directly (1):
- DPH5 (diphthamide biosynthesis 5): enables, IEA

GO term: diphthine synthase activity
Catalysis of the reaction: 2-[(3S)-amino-3-carboxypropyl]-L-histidyl-[translation elongation factor 2] + 3 S-adenosyl-L-methionine = diphthine-[translation elongation factor 2] + 3 H+ + 3 S-adenosyl-L-homocysteine.
Identifier: GO:0004164
Parent terms: is a protein methyltransferase activity; is a S-adenosylmethionine-dependent methyltransferase activity
